# positive regulation of transcription by RNA polymerase III

Organism: Gallus gallus
Source: Gene Ontology annotations
Aspect: biological process
Evidence codes: IBA biological aspect of ancestor; IEA electronic annotation

Any process that activates or increases the frequency, rate or extent of transcription mediated by RNA polymerase III.

Genes annotated directly (2):
- ICE2 (interactor of little elongation complex ELL subunit 2): involved in, IBA; IEA
- BDP1 (B double prime 1, subunit of RNA polymerase III transcription initiation factor IIIB): involved in, IBA

Genes annotated directly: involved in, IEA (10):
- TBP (TATA-box binding protein)
- SF3B1 (splicing factor 3b subunit 1)
- BRF2 (BRF2 RNA polymerase III transcription initiation factor subunit)
- AR (androgen receptor)
- ERCC6 (ERCC excision repair 6, chromatin remodeling factor)
- MTOR (mechanistic target of rapamycin)
- SMARCA5 (SWI/SNF related, matrix associated, actin dependent regulator of chromatin, subfamily a, member 5)
- BAZ1B (bromodomain adjacent to zinc finger domain 1B)
- RPTOR (regulatory associated protein of MTOR complex 1)
- MYBBP1A (MYB binding protein 1a)

Identifier: GO:0045945
Synonyms: positive regulation of transcription from Pol III promoter; positive regulation of transcription from RNA polymerase III promoter; up regulation of transcription from RNA polymerase III promoter; up-regulation of transcription from RNA polymerase III promoter; upregulation of transcription from RNA polymerase III promoter
Parent terms: is a regulation of transcription by RNA polymerase III; is a positive regulation of DNA-templated transcription
Regulates: positively regulates transcription by RNA polymerase III
